Organism: Homo sapiens
Source: CellMarker 2.0
Tissue: Central nervous system
Condition: normal

Marker genes (1):
- PRKG1 (protein kinase cGMP-dependent 1): experiment (PMID 32971526)

Cell type: Central nervous system cell, Central nervous system
Papers: Cells of the adult human heart. Nature 2020 (PMID 32971526)
